abnormal fetal growth/weight/body size
Mus musculus, Mouse Genome Informatics, Mammalian Phenotype annotations of single-gene genotypes

limited or accelerated growth or development apparent during the fetal period (sensu Mus: from E14 through birth)

Identifier: MP:0004197
Synonyms: abnormal foetal growth/weight/body size
Parent terms: is a abnormal prenatal growth/weight/body size
Child terms with annotated genes: abnormal fetal size (239); fetal growth retardation (116)
Further genes annotated only to more specific terms: 310

Genes whose perturbation gives this phenotype (6):
- Met (met proto-oncogene, receptor tyrosine kinase): Met<tm1Kln>/Met<tm1Kln> PMID:11430831; Met<tm2Kln>/Met<tm2Kln> PMID:11430831
- mn (miniature): mn/mn
- Msgn1 (mesogenin 1): Msgn1<tm1Wb>/Msgn1<tm1Wb> PMID:11124811
- Pdpn (podoplanin): Pdpn<tm1Mcws>/Pdpn<tm1Mcws> PMID:12654292
- Thrb (thyroid hormone receptor beta): Thrb<tm1.1Syc>/Thrb<tm1.1Syc> PMID:12677005
- Wnt2 (WNT family member 2): Wnt2<tm1Bjw>/Wnt2<tm1Bjw> PMID:8951051
